Organism: Homo sapiens
Source: GeneSigDB
Tissue: Lung
Study organism: Human
Platform: affy_U133A
Source paper: PMID 15897868, Table2c1

Genes (14):
- IER3 (immediate early response 3)
- NT5E (5'-nucleotidase ecto)
- IL18R1 (interleukin 18 receptor 1)
- TFPI2 (tissue factor pathway inhibitor 2)
- SDC4 (syndecan 4)
- NRCAM (neuronal cell adhesion molecule)
- VEGFC (vascular endothelial growth factor C)
- IGFBP3 (insulin like growth factor binding protein 3)
- MMP1 (matrix metallopeptidase 1)
- EPAS1 (endothelial PAS domain protein 1)
- STC2 (stanniocalcin 2)
- CD55 (CD55 molecule (Cromer blood group))
- IL6 (interleukin 6)
- UGCG (UDP-glucose ceramide glucosyltransferase)

Signature: Lung_Weinmann05_19genes
Table 2c. List of hypoxia-inducible genes which are downregulated after hypoxic selection The impact of hypoxic selection on the expression of single genes known to be involved in the cellular response to hypoxia according to literature search and NetAffx database (http://www.NetAffx.com) using the gene ontology program (Liu et al.  2003). Absolute signal intensities (corresponding to the absolute amount of mRNA expression) and relative changes of gene expression levels (regulation factor) are provided (upregulation: positive regulation factor; downregulation: negative regulation factor; ranking was performed according to the amount of relative alteration of gene expression among all differentially expressed genes). Gene bank numbers were given according to http://www.ncbi.nlm.nih.gov.ezp-prod1.hul.harvard.edu
